Organism: Mus musculus
Source: Enrichr library MGI Mammalian Phenotype Level 4 2024
Set type: genes associated with a phenotype
Resource: http://www.informatics.jax.org/

Genes (52):
Abl1, Atm, Atp11c, Bcl2, Birc3, Blnk, Bmi1, Bst1, Btk, Cbfa2t3, Cd24a, Cd79a, Cd79b, Cxcr2, Cxcr4, Cyld, Dlk1, Dsg3, Duoxa2, Esr1, Ewsr1, Fas, Hax1, Ighm, Igkc,
Ikzf1, Il2rg, Il7r, Jak3, Kat6a, Lrrc8a, Mdm2, Msi2, Mtss1, Pax5, Pepd, Pik3r1, Pole3, Polg, Pou2af1, Ptpn2, Ptpn6, Rad50, Rag2, Rnf8, Runx1, Spns2, Tcf12, Tnfsf11, Traf2,
Traf6, Twsg1

Set: Decreased Immature B Cell Number MP:0008215
